Organism: Mus musculus
Source: miEAA, GO Annotations indirect mature

microRNAs (8):
- mmu-miR-362-3p
- mmu-miR-1843b-5p
- mmu-miR-709
- mmu-miR-298-5p
- mmu-miR-329-3p
- mmu-miR-546
- mmu-miR-764-3p
- mmu-miR-1199-5p

microRNA set: vitamin K metabolic process (GO:0042373)
